Organism: Drosophila melanogaster
Source: Gene Ontology annotations
Aspect: biological process
Evidence codes: IBA biological aspect of ancestor; IEA electronic annotation; IMP mutant phenotype; NAS non-traceable author statement

Genes annotated directly (13):
- CG1598 (uncharacterized protein): involved in, IBA
- CG32022 (uncharacterized protein): involved in, IEA
- CG7215 (uncharacterized protein): involved in, IBA
- EMC1 (ER membrane protein complex subunit 1): involved in, NAS PMID:31263175; IMP PMID:34918864; IBA
- EMC10 (ER membrane protein complex subunit 10): involved in, NAS PMID:31263175; IBA
- EMC2A (ER membrane protein complex subunit 2A): involved in, NAS PMID:31263175; IBA
- EMC2B (ER membrane protein complex subunit 2B): involved in, NAS PMID:31263175; IBA
- EMC3 (ER membrane protein complex subunit 3): involved in, NAS PMID:31263175; IMP PMID:34918864; IBA
- EMC4 (ER membrane protein complex subunit 4): involved in, NAS PMID:31263175; IMP PMID:34918864
- EMC5 (ER membrane protein complex subunit 5): involved in, NAS PMID:31263175; IMP PMID:34918864; IBA
- EMC6 (ER membrane protein complex subunit 6): involved in, NAS PMID:31263175; IMP PMID:34918864; IBA
- EMC7 (ER membrane protein complex subunit 7): involved in, NAS PMID:31263175; IMP PMID:34918864
- EMC8-9 (ER membrane protein complex subunit 8/9): involved in, NAS PMID:31263175; IMP PMID:34918864; IBA

Complexes and other annotated entities (2):
- Endoplasmic reticulum membrane complex, EMC2A variant: involved in, NAS PMID:31263175
- Endoplasmic reticulum membrane complex, EMC2B variant: involved in, NAS PMID:31263175

GO term: tail-anchored membrane protein insertion into ER membrane
A process of protein insertion into the endoplasmic reticulum (ER) membrane in which a tail-anchored (TA) transmembrane protein is incorporated into an endoplasmic reticulum (ER) membrane. TA transmembrane protein, also named type II transmembrane proteins, contain a single C- terminal transmembrane region.
Identifier: GO:0071816
Synonyms: protein insertion of tail-anchored membrane proteins into ER membrane; tail-anchored membrane protein insertion into endoplasmic reticulum membrane; type II transmembrane protein insertion into ER membrane
Parent terms: is a protein insertion into ER membrane
